# abnormal branching of the mammary ductal tree

Organism: Mus musculus
Source: Mouse Genome Informatics, Mammalian Phenotype annotations of single-gene genotypes

anomaly in the development of the channels that secrete milk and direct milk to the nipple

Genes whose perturbation gives this phenotype (43):
- Foxa1 (forkhead box A1): Foxa1<tm1Gsc>/Foxa1<tm1Gsc> PMID:20501593; Foxa1<tm1Gsc>/Foxa1<+> PMID:20501593
- Net1 (neuroepithelial cell transforming gene 1): Net1<tm1.2Jafr>/Net1<tm1.2Jafr> PMID:25321414
- Fgf10 (fibroblast growth factor 10): Fgf10<tm1Ska>/Fgf10<tm1Ska> PMID:11782400
- Tnfaip3 (tumor necrosis factor, alpha-induced protein 3): Tnfaip3<m1Apb>/Tnfaip3<m1Apb> PMID:35464428
- Slc30a2 (solute carrier family 30 (zinc transporter), member 2): Slc30a2<tm1Kgna>/Slc30a2<tm1Kgna> PMID:25851903
- Med1 (mediator complex subunit 1): Med1<tm2Rgr>/Med1<tm2Rgr> PMID:20351249
- Sirt1 (sirtuin 1): Sirt1<tm1.1Ygu>/Sirt1<tm1.1Ygu> PMID:17201918
- Id2 (inhibitor of DNA binding 2): Id2<tm1Yyk>/Id2<tm1Yyk> PMID:15601467
- Phb1 (prohibitin 1): Phb1<Gt(XT0035)Wtsi>/Phb1<+> PMID:17932104; Phb1<Gt(BGB069)Byg>/Phb1<+> PMID:17932104
- Edar (ectodysplasin-A receptor): Edar<tm1.1Bamo>/Edar<tm1.1Bamo> PMID:23415220
- Frmd3 (FERM domain containing 3): Frmd3<em1Zhaj>/Frmd3<em1Zhaj> PMID:38959315
- Neat1 (nuclear paraspeckle assembly transcript 1 (non-protein coding)): Neat1<tm1.1Shna>/Neat1<tm1.1Shna> PMID:25316907
- Cebpb (CCAAT/enhancer binding protein beta): Cebpb<tm1Pfj>/Cebpb<tm1Pfj> PMID:9637691; Cebpb<tm1Vpo>/Cebpb<tm1Vpo> PMID:9637692
- Lep (leptin): Lep<ob>/Lep<ob> PMID:12000791
- Kiss1r (KISS1 receptor): Kiss1r<tm1Coll>/Kiss1r<tm1Coll> PMID:14573733
- Ncoa3 (nuclear receptor coactivator 3): Ncoa3<tm1Jxu>/Ncoa3<tm1Jxu> PMID:10823921
- Ttc9 (tetratricopeptide repeat domain 9): Ttc9<tm1Vcl>/Ttc9<tm1Vcl> PMID:25798063
- Ahr (aryl-hydrocarbon receptor): Ahr<tm1Bra>/Ahr<tm1Bra> PMID:9772216
- B4galt1 (UDP-Gal:betaGlcNAc beta 1,4- galactosyltransferase, polypeptide 1): B4galt1<tm2Shur>/B4galt1<tm2Shur> PMID:11900463
- Itga2 (integrin alpha 2): Itga2<tm1Ztr>/Itga2<tm1Ztr> PMID:12107118
- Csf1 (colony stimulating factor 1 (macrophage)): Csf1<op>/Csf1<op> PMID:7937762
- Etv4 (ets variant 4): Etv4<tm1Hass>/Etv4<tm1Hass> PMID:14635793
- Hras (Hras proto-oncogene, GTPase): Hras<tm2Xbr>/Hras<tm2Xbr> PMID:18483625
- Cuzd1 (CUB and zona pellucida-like domains 1): Cuzd1<tm1Bag>/Cuzd1<tm1Bag> PMID:28278176
- Cbl (Cbl proto-oncogene): Cbl<tm1Ddlb>/Cbl<tm1Ddlb> PMID:9671496
- Stat5a (signal transducer and activator of transcription 5A): Stat5a<tm1Jni>/Stat5a<tm1Jni> PMID:9630227; Stat5a<tm1Mam>/Stat5a<tm1Mam> PMID:9009201
- Mtdh (metadherin): Mtdh<Gt(XB780)Byg>/Mtdh<Gt(XB780)Byg> PMID:24981741
- Nme1 (NME/NM23 nucleoside diphosphate kinase 1): Nme1<tm1Jyd>/Nme1<tm1Jyd> PMID:12848338
- Gal (galanin and GMAP prepropeptide): Gal<tm1Wyn>/Gal<tm1Wyn> PMID:9770544
- Pgr (progesterone receptor): Pgr<tm1Bwo>/Pgr<tm1Bwo> PMID:7557380; Pgr<tm2Omc>/Pgr<tm2Omc> PMID:12897242
- Brca2 (breast cancer 2, early onset): Brca2<tm1Kamc>/Brca2<tm1Kamc> PMID:11861370; Brca2<tm2.1Sks>/Brca2<tm1Brd> PMID:35365640
- Areg (amphiregulin): Areg<tm1Dle>/Areg<tm1Dle> PMID:10331984
- Cebpd (CCAAT/enhancer binding protein delta): Cebpd<tm1Pfj>/Cebpd<tm1Pfj> PMID:12626772
- Olfm1 (olfactomedin 1): Olfm1<tm1.1Lex>/Olfm1<tm1.1Lex> PMID:26107991
- Hprt1 (hypoxanthine phosphoribosyltransferase 1): Hprt1<tm1(CUX1)Anep>/Hprt1<+> PMID:19738070
- Brca1 (breast cancer 1, early onset): Brca1<tm3Cxd>/Brca1<tm3Cxd> PMID:15485917; Brca1<tm5.1Cxd>/Brca1<tm5.1Cxd> PMID:19996295
- Dgat1 (diacylglycerol O-acyltransferase 1): Dgat1<tm1Far>/Dgat1<tm1Far> PMID:15163627
- Igfbp7 (insulin-like growth factor binding protein 7): Igfbp7<tm1.1Dds>/Igfbp7<tm1.1Dds> PMID:24505323; Igfbp7<tm1.1Dds>/Igfbp7<+> PMID:24505323
- Kdm5b (lysine demethylase 5B): Kdm5b<Gt(RRO123)Byg>/Kdm5b<Gt(RRO123)Byg> PMID:24802759
- Esr1 (estrogen receptor 1 (alpha)): Esr1<tm1.1Lja>/Esr1<+> PMID:12351685
- Prl (prolactin): Prl<tm1Hmn>/Prl<tm1Hmn> PMID:9384572
- Cited1 (Cbp/p300-interacting transactivator with Glu/Asp-rich carboxy-terminal domain 1): Cited1<tm1Fmar>/Cited1<tm1Fmar> PMID:16278680
- Gsn (gelsolin): Gsn<tm1Djk>/Gsn<tm1Djk> PMID:10985859

Identifier: MP:0000662
Parent terms: is a abnormal mammary gland development; is a abnormal mammary gland duct morphology
